# positive regulation of ERK1 and ERK2 cascade

Organism: Xenopus tropicalis
Source: Gene Ontology annotations
Aspect: biological process
Evidence codes: IBA biological aspect of ancestor; IEA electronic annotation

Any process that activates or increases the frequency, rate or extent of signal transduction mediated by the ERK1 and ERK2 cascade.

Genes annotated directly (2):
- pde8a (phosphodiesterase 8A): acts upstream of or within, IEA | involved in, IBA
- garem1 (GRB2 associated regulator of MAPK1 subtype 1): acts upstream of or within, IEA

Genes annotated directly: involved in, IBA (17):
- alkal2 (ALK and LTK ligand 2)
- crkl (v-crk avian sarcoma virus CT10 oncogene homolog-like)
- pdgfd (platelet derived growth factor D)
- cd44 (CD44 molecule (IN blood group))
- arrb2 (arrestin beta 2)
- ptpn11b (protein tyrosine phosphatase, non-receptor type 11, b)
- f2rl1 (F2R like trypsin receptor 1)
- dstyk (dual serine/threonine and tyrosine protein kinase)
- ndrg4 (NDRG family member 4)
- pde8b (phosphodiesterase 8B)
- adcyap1 (adenylate cyclase activating polypeptide 1 (pituitary))
- fgfr4 (fibroblast growth factor receptor 4)
- alkal1 (ALK and LTK ligand 1)
- pdgfb (platelet derived growth factor subunit B)
- radx (RPA1 related single stranded DNA binding protein, X-linked)
- pdgfa (platelet derived growth factor subunit A)
- ptpn11 (protein tyrosine phosphatase, non-receptor type 11)

Identifier: GO:0070374
Synonyms: positive regulation of ERK1 and ERK2 signaling pathway; positive regulation of ERK1 and ERK2 signalling pathway; positive regulation of ERK1/2 cascade; up regulation of ERK1 and ERK2 cascade; up-regulation of ERK1 and ERK2 cascade; upregulation of ERK1 and ERK2 cascade
Parent terms: is a positive regulation of MAPK cascade; is a regulation of ERK1 and ERK2 cascade
Regulates: positively regulates ERK1 and ERK2 cascade
